# positive regulation of MAPK cascade

Organism: Canis lupus familiaris
Source: Gene Ontology annotations
Aspect: biological process
Evidence codes: IBA biological aspect of ancestor; IEA electronic annotation; ISS sequence or structural similarity

Any process that activates or increases the frequency, rate or extent of signal transduction mediated by the MAPK cascade.

Genes annotated directly (6):
- EGF (epidermal growth factor): involved in, IBA; IEA; ISS
- ERBB2 (erb-b2 receptor tyrosine kinase 2): involved in, IEA; IBA
- GHRL (ghrelin and obestatin prepropeptide): involved in, ISS; IEA
- IGF1 (insulin like growth factor 1): involved in, ISS
- PDGFB (platelet derived growth factor subunit B): involved in, ISS
- VEGFA (vascular endothelial growth factor A): involved in, ISS

Genes annotated directly: involved in, IBA (21):
FLT4, FGF20, ERBB4, A0A8I3NHF3, FGF6, FGF9, FGF4, AVPI1, FGF21, FGF5, LOC119866917, FGF8, FGF16, FGF3, FGF19, FGF17, TRAF7, ERBB3, FGF22, FGF23, FGF1

Genes annotated directly: involved in, IEA (67):
- A0A8I3NAA7
- ADRA1D (adrenoceptor alpha 1D)
- ADRA2A (adrenoceptor alpha 2A)
- ADRA2B (adrenoceptor alpha 2B)
- ADRB1 (adrenoceptor beta 1)
- ALOX12B (arachidonate 12-lipoxygenase, 12R type)
- AVPR1B (arginine vasopressin receptor 1B)
- CARTPT (CART prepropeptide)
- CD74 (CD74 molecule)
- DHX33 (DEAH-box helicase 33)
- DOK1 (docking protein 1)
- DOK2 (docking protein 2)
- DOK3 (docking protein 3)
- DRD1 (dopamine receptor D1)
- DRD4 (dopamine receptor D4)
- DRD5 (dopamine receptor D5)
- EDN1 (endothelin 1)
- EPGN (epithelial mitogen)
- EPHA8 (EPH receptor A8)
- ERP29 (endoplasmic reticulum protein 29)
- F2R (coagulation factor II thrombin receptor)
- FGFR3 (fibroblast growth factor receptor 3)
- GADD45G (growth arrest and DNA damage inducible gamma)
- GDF15 (growth differentiation factor 15)
- GFRAL (GDNF family receptor alpha like)
- GPER1 (G protein-coupled estrogen receptor 1)
- GRM1 (glutamate metabotropic receptor 1)
- GRM4 (glutamate metabotropic receptor 4)
- GSDME (gasdermin E)
- HGF (hepatocyte growth factor)
- HMGB1 (high mobility group box 1)
- HRAS (HRas proto-oncogene, GTPase)
- HTR1A (5-hydroxytryptamine receptor 1A)
- HTR1B (5-hydroxytryptamine receptor 1B)
- HTR1D (5-hydroxytryptamine receptor 1D)
- HTR1E (5-hydroxytryptamine receptor 1E)
- HTR1F (5-hydroxytryptamine receptor 1F)
- HTR4 (5-hydroxytryptamine receptor 4)
- HTR5A (5-hydroxytryptamine receptor 5A)
- HTR7 (5-hydroxytryptamine receptor 7)
- IL11 (interleukin 11)
- IL1RAP (interleukin 1 receptor accessory protein)
- IL6 (interleukin 6)
- INAVA (innate immunity activator)
- INS (insulin)
- INSR (insulin receptor)
- IQGAP1 (IQ motif containing GTPase activating protein 1)
- KIT (KIT proto-oncogene, receptor tyrosine kinase)
- LAMTOR1 (late endosomal/lysosomal adaptor, MAPK and MTOR activator 1)
- LOC106560021 (5-hydroxytryptamine receptor 5B-like)
- LRRK2 (leucine rich repeat kinase 2)
- MAP2K7 (mitogen-activated protein kinase kinase 7)
- MAP3K7 (mitogen-activated protein kinase kinase kinase 7)
- MOS (MOS proto-oncogene, serine/threonine kinase)
- PECAM1 (platelet and endothelial cell adhesion molecule 1)
- PLCG2 (phospholipase C gamma 2)
- RAF1 (Raf-1 proto-oncogene, serine/threonine kinase)
- RYK (receptor like tyrosine kinase)
- SLCO3A1 (solute carrier organic anion transporter family member 3A1)
- TAOK2 (TAO kinase 2)
- TEK (TEK receptor tyrosine kinase)
- TGFB1 (transforming growth factor beta 1)
- THPO (thrombopoietin)
- TNF (tumor necrosis factor)
- WNT5A (Wnt family member 5A)
- WWC1 (WW and C2 domain containing 1)
- ZNF622 (zinc finger protein 622)

Genes annotated directly: involved in, IEA; ISS (6):
ADRA1B ADRA1A TLR9 ADRB3 ADRB2 LEP

Genes annotated directly: involved in, IBA; IEA (7):
EGFR FGF10 FLT1 GPR37 GPR37L1 IGF1R IGF2

Further genes annotated to more specific terms (136):
- GCG (glucagon)
- NECAB2 (N-terminal EF-hand calcium binding protein 2)
- PRKD2 (protein kinase D2)
- TRPV4 (transient receptor potential cation channel subfamily V member 4)
- KLHDC10 (kelch domain containing 10)
- FZD10 (frizzled class receptor 10)
- MIF (macrophage migration inhibitory factor)
- MAPK8IP1 (mitogen-activated protein kinase 8 interacting protein 1)
- APOE (apolipoprotein E)
- PTPN22 (protein tyrosine phosphatase non-receptor type 22)
- CCL21 (C-C motif chemokine ligand 21)
- NOTCH1 (notch receptor 1)
- NGF (nerve growth factor)
- NRK (Nik related kinase)
- PRKCZ (protein kinase C zeta)
- CALCR (calcitonin receptor)
- FGB (fibrinogen beta chain)
- MAP2K1 (mitogen-activated protein kinase kinase 1)
- GPR183 (G protein-coupled receptor 183)
- SPHK1 (sphingosine kinase 1)
- MINK1 (misshapen like kinase 1)
- DNAJC27 (DnaJ heat shock protein family (Hsp40) member C27)
- F2RL1 (F2R like trypsin receptor 1)
- PDGFD (platelet derived growth factor D)
- MFHAS1 (multifunctional ROCO family signaling regulator 1)
- RIPK1 (receptor interacting serine/threonine kinase 1)
- ALKAL2 (ALK and LTK ligand 2)
- LOC100683481 (tyrosine-protein phosphatase non-receptor type 11-like)
- CCL3 (chemokine (C-C motif) ligand 3)
- MAP3K11 (mitogen-activated protein kinase kinase kinase 11)
- MAPKBP1 (mitogen-activated protein kinase binding protein 1)
- NTRK1 (neurotrophic receptor tyrosine kinase 1)
- MYOC (myocilin)
- LTBR (lymphotoxin beta receptor)
- SH3RF2 (SH3 domain containing ring finger 2)
- ADCYAP1 (adenylate cyclase activating polypeptide 1)
- SERPINF2 (serpin family F member 2)
- WNT16 (Wnt family member 16)
- HAND2 (heart and neural crest derivatives expressed 2)
- MAP3K4 (mitogen-activated protein kinase kinase kinase 4)
- MAP3K10 (mitogen-activated protein kinase kinase kinase 10)
- RNF13 (ring finger protein 13)
- ACKR3 (atypical chemokine receptor 3)
- DENND2B (DENN domain containing 2B)
- CD27 (CD27 molecule)
- MAP3K5 (mitogen-activated protein kinase kinase kinase 5)
- HTR2B (5-hydroxytryptamine receptor 2B)
- DSC2 (desmocollin 2)
- STK25 (serine/threonine kinase 25)
- PDE8A (phosphodiesterase 8A)
- ARHGAP8 (Rho GTPase activating protein 8)
- CD36 (CD36 molecule)
- GAREM1 (GRB2 associated regulator of MAPK1 subtype 1)
- CCR1 (chemokine (C-C motif) receptor 1)
- PDGFC (platelet derived growth factor C)
- IL1B (interleukin 1 beta)
- RELL1 (RELT like 1)
- DKK1 (dickkopf WNT signaling pathway inhibitor 1)
- DSTYK (dual serine/threonine and tyrosine protein kinase)
- TPD52L1 (TPD52 like 1)
- STK39 (serine/threonine kinase 39)
- TREM2 (triggering receptor expressed on myeloid cells 2)
- ERN1 (endoplasmic reticulum to nucleus signaling 1)
- BMPER (BMP binding endothelial regulator)
- SLAMF1 (signaling lymphocytic activation molecule family member 1)
- TNFRSF11A (TNF receptor superfamily member 11a)
- SEMA7A (semaphorin 7A)
- DUSP22 (dual specificity phosphatase 22)
- DUSP15 (dual specificity phosphatase 15)
- HTR2C (5-hydroxytryptamine receptor 2C)
- SH3RF1 (SH3 domain containing ring finger 1)
- TLR3 (toll like receptor 3)
- TRAF4 (TNF receptor associated factor 4)
- CXCL17 (C-X-C motif chemokine ligand 17)
- PDGFRA (platelet derived growth factor receptor alpha)
- PTPN11 (protein tyrosine phosphatase non-receptor type 11)
- SH3RF3 (SH3 domain containing ring finger 3)
- HAVCR2 (hepatitis A virus cellular receptor 2)
- NOTCH2 (notch receptor 2)
- CCL19 (C-C motif chemokine ligand 19)
- PDGFA (platelet derived growth factor subunit A)
- CARD9 (caspase recruitment domain family member 9)
- PDCD10 (programmed cell death 10)
- DAB2IP (DAB2 interacting protein)
- WNT7B (Wnt family member 7B)
- SPI1 (Spi-1 proto-oncogene)
- NR2C2 (nuclear receptor subfamily 2 group C member 2)
- PYCARD (PYD and CARD domain containing)
- FGG (fibrinogen gamma chain)
- DVL2 (dishevelled segment polarity protein 2)
- BIRC7 (baculoviral IAP repeat containing 7)
- PTPRC (protein tyrosine phosphatase receptor type C)
- IL26 (interleukin 26)
- GPR55 (G protein-coupled receptor 55)
- FERMT2 (FERM domain containing kindlin 2)
- C5AR1 (complement C5a receptor 1)
- FFAR4 (free fatty acid receptor 4)
- OR2AT4
- WNT7A (Wnt family member 7A)
- PHB1 (prohibitin 1)
- PDGFRB (platelet derived growth factor receptor beta)
- BRAF (B-Raf proto-oncogene, serine/threonine kinase)
- ERN2 (endoplasmic reticulum to nucleus signaling 2)
- MAP4K2 (mitogen-activated protein kinase kinase kinase kinase 2)
- CRKL (CRK like proto-oncogene, adaptor protein)
- P2RY6 (pyrimidinergic receptor P2Y6)
- PDE8B (phosphodiesterase 8B)
- CD44 (CD44 molecule)
- MT-III (transcription initiation factor TFIID subunit 4)
- ALKAL1 (ALK and LTK ligand 1)
- EPHA4 (EPH receptor A4)
- UNC5CL (unc-5 family C-terminal like)
- ARRB2 (arrestin beta 2)
- TGFB2 (transforming growth factor beta 2)
- AXIN1 (axin 1)
- ARRB1 (arrestin beta 1)
- RELL2 (RELT like 2)
- RASSF2 (Ras association domain family member 2)
- TNFRSF19 (TNF receptor superfamily member 19)
- GADD45A (growth arrest and DNA damage inducible alpha)
- NPSR1 (neuropeptide S receptor 1)
- RAPGEF2 (Rap guanine nucleotide exchange factor 2)
- NPS (neuropeptide S)
- EDAR (ectodysplasin A receptor)
- BMP4 (bone morphogenetic protein 4)
- CHRNA7 (cholinergic receptor nicotinic alpha 7 subunit)
- PRXL2C (peroxiredoxin like 2C)
- ANGPT1 (angiopoietin 1)
- PTK2B (protein tyrosine kinase 2 beta)
- MC5R (melanocortin 5 receptor)
- FPR2 (formyl peptide receptor 2)
- FGFR4 (fibroblast growth factor receptor 4)
- CSF1R (colony stimulating factor 1 receptor)
- MBIP (MAP3K12 binding inhibitory protein 1)
- SEMA4C (semaphorin 4C)
- HIPK2 (homeodomain interacting protein kinase 2)

Identifier: GO:0043410
Synonyms: positive regulation of MAP kinase cascade; positive regulation of MAP kinase kinase kinase cascade; positive regulation of MAPKKK cascade; positive regulation of mitogen activated protein kinase kinase kinase cascade; positive regulation of mitogen-activated protein kinase cascade; positive regulation of mitogen-activated protein kinase kinase kinase cascade
Parent terms: is a regulation of MAPK cascade; is a positive regulation of intracellular signal transduction
Regulates: positively regulates MAPK cascade
Child terms with annotated genes: positive regulation of stress-activated MAPK cascade (8); positive regulation of MAP kinase activity (1); positive regulation of JNK cascade (60); positive regulation of ERK1 and ERK2 cascade (101); positive regulation of ERK5 cascade (2); positive regulation of p38MAPK cascade (13)
